microRNA set: TWNK
Species: Homo sapiens
Database: miEAA, miRTarBase mature

microRNAs (12):
hsa-miR-103a-3p hsa-miR-1295a hsa-miR-183-5p hsa-miR-4267 hsa-miR-4290 hsa-miR-4638-5p hsa-miR-4717-3p hsa-miR-4747-3p hsa-miR-5704 hsa-miR-6741-3p hsa-miR-874-5p hsa-miR-98-5p
